Microtus mexicanus: curated Gene Ontology annotations
Source: UniProt-GOA
Evidence codes: ISS sequence or structural similarity

isocitrate dehydrogenase (NADP+) activity (molecular function, GO:0004450)
- IDH1 (Isocitrate dehydrogenase [NADP] cytoplasmic): enables, ISS

magnesium ion binding (molecular function, GO:0000287)
- IDH1: enables, ISS

2-oxoglutarate metabolic process (biological process, GO:0006103)
- IDH1: involved in, ISS

isocitrate metabolic process (biological process, GO:0006102)
- IDH1: involved in, ISS

mitochondrial inner membrane (cellular component, GO:0005743)
- MT-CYB (Cytochrome b): located in, ISS
